Disease: primary ciliary dyskinesia 2
Species: Danio rerio
Database: Alliance of Genome Resources disease annotations
Description: A primary ciliary dyskinesia that is characterized by autosomal recessive inheritance with inner and outer dynein arm defect, otitis media, sinusitis, chronic cough, recurrent respiratory infections, and variable occurence of laterality defects and has material basis in homozygous mutation in the DNAAF3 gene on chromosome 19q13.
Identifier: DOID:0110626
Synonyms: CILD2; DNAAF3-RELATED CONDITION; primary ciliary dyskinesia 2, with or without situs inversus
Parent terms: is a primary ciliary dyskinesia
Evidence codes: IEA electronic annotation

Associated genes (1):
- dnaaf3 (dynein axonemal assembly factor 3): implicated via orthology, IEA based on DNAAF3 (Hsa), Dnaaf3 (Mmu)
